Organism: Homo sapiens
Source: Enrichr library Virus-Host PPI P-HIPSTer 2020
Set type: human proteins that interact, or are predicted to interact, with a virus or viral protein
Resource: http://phipster.org/

Genes (21):
NPM1, GRB2, SFN, TP53, FN1, EP300, BAG3, TRIB3, YWHAQ, ITGA4, AP2A1, SRC, ATM, YWHAZ, YWHAE, GSK3B, YWHAG, APP, YWHAH, STAT1, YWHAB

Gene list: Norwalk-like virus capsid protein
